Organism: Danio rerio
Source: Gene Ontology annotations
Aspect: biological process
Evidence codes: IEA electronic annotation; ISS sequence or structural similarity

Genes annotated directly (2):
- hapstr1b (HUWE1 associated protein modifying stress responses b): involved in, ISS
- hyou1 (hypoxia up-regulated 1): involved in, IEA

Further genes annotated to more specific terms (88):
abraxas1, actl6a, actr2a, actr2b, babam1, babam2, bkgd, cgasa, clcf1, cntf, ddias, ddrgk1, dek, dgat2, dhx30, dnajb6b, eef1e1, epha4a, epha4b, etaa1b, fam168a, ficd, fignl2, firrm, gorab,
hdgfl2, helb, herpud1, insig1, klhdc10, klhl15, kmt5b, mia2, mia3, mrnip, nck1a, nck1b, ndrg1a, parga, pargl, parpbp, pias4a, polq, ppp4r3a, ptpn1, radx, rnf168, rnf169, rnf8, rnft2,
rtel1, sarm1, scfd1, sfpq, shld2, si:ch211-127m7.2, si:ch73-71d17.2, sigmar1, skp2, slc1a4, slc25a14, slc38a9, slf1, smyd2a, smyd2b, spire1a, spire2, spring1, stk24b, syvn1, taok1b, taok2b, terf2ip, tex15, tmem259,
tncb, topbp1, tp53, tp53bp1, trappc11, ubxn2a, ufl1, uimc1, wdr48b, wdr76, wfs1b, whr1, yju2

GO term: regulation of cellular response to stress
Any process that modulates the frequency, rate or extent of a cellular response to stress. Cellular response to stress is a change in state or activity of a cell (in terms of movement, secretion, enzyme production, gene expression, etc.) as a result of a stimulus indicating the organism is under stress. The stress is usually, but not necessarily, exogenous (e.g. temperature, humidity, ionizing radiation).
Identifier: GO:0080135
Parent terms: is a regulation of cellular process; is a regulation of response to stress
Regulates: regulates cellular response to stress
Child terms with annotated genes: regulation of DNA repair (41); regulation of DNA damage response, signal transduction by p53 class mediator (4); regulation of stress-activated protein kinase signaling cascade (3); regulation of neuron projection regeneration (10); regulation of cellular response to heat (1); regulation of cellular response to hypoxia (3); regulation of cellular response to oxidative stress (2); regulation of intrinsic apoptotic signaling pathway in response to DNA damage (2); regulation of response to endoplasmic reticulum stress (19); regulation of DNA damage checkpoint (2); regulation of SREBP signaling pathway (2)
